lethal congenital contracture syndrome 7
Rattus norvegicus, Alliance of Genome Resources disease annotations

A lethal congenital contracture syndrome characterized by congenital distal joint contractures, polyhydramnios, reduced fetal movements, and severe motor paralysis leading to death early in the neonatal period that has material basis in homozygous mutation in the CNTNAP1 gene on chromosome 17q21.

Identifier: DOID:0061263
Synonyms: LCCS7
Parent terms: is a lethal congenital contracture syndrome
Evidence codes: IEA electronic annotation

Associated genes (1):
- Cntnap1 (contactin associated protein 1): implicated via orthology, IEA based on CNTNAP1 (Hsa)
